Gene set: PMC8038661 F2
Species: Homo sapiens
Database: Enrichr library PFOCR Pathways 2023
Study: PMC8038661
Set type: genes read from a pathway figure of a published paper
Resource: https://pfocr.wikipathways.org/

Genes (13):
BMP2, FOXA2, FOXO1, GATA2, GATA3, GC, MTOR, NOTCH1, SHH, SMAD1, SMAD4, TCF7, WNT3A
